Organism: Mus musculus
Source: miEAA, miRBase Seed family mature

microRNAs (1):
mmu-miR-3070-5p

microRNA set: GCCCCUG
